Phenotype: metathoracic neuromere
Species: Drosophila melanogaster
Database: FlyBase phenotype annotations (phenotypic class, or the anatomical structure affected)
Description: Any neuromere (FBbt:00005140) that is part of some metathoracic segment (FBbt:00000019).
Identifier: FBbt:00004092
Parent terms: is a thoracic neuromere; part of metathoracic segment

Genes whose perturbation gives this phenotype (1):
- disco (disconnected): disco<1> PMID:9733070
